Organism: Drosophila melanogaster
Source: Gene Ontology annotations
Aspect: cellular component
Evidence codes: HDA high-throughput direct assay; IBA biological aspect of ancestor; IDA direct assay; IEA electronic annotation; IMP mutant phenotype; IPI physical interaction

Genes annotated directly (42):
- zip (zipper): located in, IDA PMID:11784030
- zormin (zormin): located in, IPI with rols PMID:16699917; IDA PMID:17316686
- sls (sallimus): located in, IMP PMID:10669599; IDA PMID:15119962; IDA PMID:16450058; IDA PMID:16699917; 7 more
- Act88F (Actin 88F): located in, IDA PMID:15119962
- CG14207 (uncharacterized protein): located in, IDA PMID:20060297; IDA PMID:25294943
- Mlp60A (Muscle LIM protein at 60A): located in, IDA PMID:25747460; HDA PMID:26896675; IEA
- mib2 (mind bomb 2): located in, IDA PMID:18216171
- CG5214 (uncharacterized protein): located in, IDA PMID:37272588
- cpa (capping protein alpha): is active in, IDA PMID:32980309
- bt (bent): located in, IDA PMID:15119962
- DAAM (Dishevelled Associated Activator of Morphogenesis): located in, IDA PMID:24586196
- cher (cheerio): located in, IDA PMID:28732005
- Smn (survival motor neuron): located in, IDA PMID:17353360; IEA
- Ogdh (Oxoglutarate dehydrogenase): located in, IDA PMID:37272588
- tn (thin): located in, IDA PMID:23071324
- Zasp66 (Z band alternatively spliced PDZ-motif protein 66): is active in, IBA | located in, IDA PMID:18199432; IDA PMID:23505387
- dia (diaphanous): is active in, IDA PMID:32980309
- Zasp52 (Z band alternatively spliced PDZ-motif protein 52): is active in, IBA | located in, IDA PMID:18166658; IDA PMID:18199432; IDA PMID:21867777; IDA PMID:23271733; 3 more
- Dld: located in, IDA PMID:37272588
- CG43707 (uncharacterized protein): located in, HDA PMID:26896675
- Gpdh1 (Glycerol-3-phosphate dehydrogenase 1): located in, IDA PMID:12756285
- fliI (flightless I): is active in, IDA PMID:32980309
- CG1674 (uncharacterized protein): is active in, IBA | located in, IDA PMID:25294943
- Ald1 (Aldolase 1): located in, IDA PMID:12756285
- stv (starvin): located in, IDA PMID:20060297
- bsf (bicoid stability factor): located in, IDA PMID:23118342
- rols (rolling pebbles): located in, IDA PMID:16699917
- Tpi (Triose phosphate isomerase): located in, IDA PMID:12756285
- rhea (rhea): located in, HDA PMID:26896675
- Mlp84B (Muscle LIM protein at 84B): is active in, IBA | located in, IDA PMID:17535853; HDA PMID:26896675; IEA
- Msp300 (Muscle-specific protein 300 kDa): located in, IDA PMID:16415344; IDA PMID:22927463; IDA PMID:24492984; IEA
- ball (ballchen): located in, IDA PMID:26251439; IEA
- Actn (alpha actinin): is active in, IBA | located in, IDA PMID:16699917; IDA PMID:17881734; IEA
- Gapdh1 (Glyceraldehyde 3 phosphate dehydrogenase 1): located in, IDA PMID:12756285
- Pglym78 (Phosphoglyceromutase 78): located in, IDA PMID:12756285
- kon (kon-tiki): located in, IDA PMID:24794494
- Pgk (Phosphoglycerate kinase): located in, IDA PMID:12756285
- l(2)efl (lethal (2) essential for life): located in, IDA PMID:25715399
- Lasp (lasp): located in, IDA PMID:25113030
- mbl (muscleblind): located in, IDA PMID:23118342
- Dg (Dystroglycan): located in, IDA PMID:21256839
- mask (multiple ankyrin repeats single KH domain): located in, IDA PMID:26251439; IEA

Genes annotated directly: is active in, IBA (4):
STUB1, CG42319, Zasp67, Dys

Genes annotated directly: located in, IEA (4):
- fbp (fructose-1,6-bisphosphatase)
- FRG1 (FSHD region gene 1)
- NdufA3 (NADH:ubiquinone oxidoreductase subunit A3)
- Pldn (Pallidin)

GO term: Z disc
Platelike region of a muscle sarcomere to which the plus ends of actin filaments are attached.
Identifier: GO:0030018
Synonyms: Z band; Z disk; Z line
Parent terms: is a cellular anatomical structure; part of I band
